positive regulation of cytokinesis
Caenorhabditis elegans, Gene Ontology annotations

Any process that activates or increases the frequency, rate or extent of the division of the cytoplasm of a cell, and its separation into two daughter cells.

Identifier: GO:0032467
Synonyms: up regulation of cytokinesis; up-regulation of cytokinesis; upregulation of cytokinesis
Parent terms: is a regulation of cytokinesis; is a positive regulation of cell division; is a positive regulation of cell cycle process
Regulates: positively regulates cytokinesis
Child terms with annotated genes: positive regulation of mitotic cytokinesis (2)
Aspect: biological process
Evidence codes: IBA biological aspect of ancestor; IEA electronic annotation; IMP mutant phenotype

Genes annotated directly (3):
- cdc-14 (Tyrosine-protein phosphatase cdc-14): involved in, IBA
- pals-37 (Protein containing ALS2cr12 (ALS2CR12) signature): involved in, IEA; IBA
- syx-4 (Putative syntaxin-4): involved in, IMP PMID:18765566

Further genes annotated to more specific terms (2):
atx-2, szy-20
